Organism: Homo sapiens
Source: Harmonizome dataset Allen Brain Atlas Adult Human Brain Tissue Gene Expression Profiles
Set type: tissue
Association: gene-tissue associations by differential expression of gene across tissues
Measurement: gene expression by microarray

High expression (902):
NOG SPHAR ATAD2 CYLD PRKCH PALM2AKAP2 VOPP1 KIAA0232 CLMN RGS16 PLEKHG1 FAM110A AIRIM RTTN ABHD12B OSBPL5 PTPN4 PIK3CD TESK1 ANO4 TAF11 DHX58 LOC440434 ASCL2 METRNL
NOD2 VANGL1 PDGFRL TAFA4 CARD11 SULT2B1 LHFPL3 QTGAL TMEM50B FAM20A CIT CILK1 TMEM41A KCTD17 CACNA1G WNT3 FSTL4 RORA PTPRJ GALNT14 ADGRD1 CELF2 RDH12 GDF10 EME1
PPM1J TANC1 GDPD5 NTNG1 TBK1 THSD4 ASAP1 XKR4 TPD52 MGC12916 BCHE RAB4A TRABD2A NEXN DBNDD1 SLC23A2 TMUB1 SH3KBP1 TMEM131 MMP15 TGOLN2 HABP2 BBS7 FLJ32790 MCF2
TSPAN2 HSPA12A GPA33 ZDHHC22 AMOTL1 PCP4 TP53I3 MYO1B MEX3B PCDHB14 POLRMT B3GLCT LEF1 ATP2A2 PTPN3 LOC100129781 CHRNA2 CTSC PTAR1 GALM ELMO1 TEAD4 HDAC9 MARCHF3 IFT57
THSD7A RASSF5 SMCO2 ST8SIA6 MEI1 ARSA LRTM2 DMBX1 ROBO1 HTR7 FRAS1 TSPAN14 C2CD2 MATN3 MANEA UBL4B CPLX3 GRAMD2A BRI3 CNKSR3 TMEM108 GSR RGS3 ADAM12 ERG28
KCNQ3 STPG1 LRRC66 MAP4K2 TCF7L2 LRRTM1 ABCB10 COPS9 SPOCK1 NMT2 ANKRD9 UROS EML4 ZMAT4 SHOX2 KITLG RELCH SHISAL1 ADGRA1 SMPX COL4A3 SPTSSB MID2 PLAUR EQTN
GNL2 TBC1D16 IL1RAP KAT2A ATP10A RETREG1 RASSF3 ETV6 LY6S-AS1 NKD1 DTX2 DENND2D KCNK13 GSG1L TMEM65 HCN4 NTAQ1 TGFBR1 DPYS ADARB2 RAB6D HRH3 RPEL1 CNTNAP5 PCOLCE2
ASIC4 SAMD5 STK38L ZNF404 TINCR ILDR2 MTCH2 RSRC1 SLC1A1 ITSN2 FAM20C PAQR9 ABTB3 KIAA0319 GPR4 HEBP2 IL1RAPL2 FAM169A NFASC CAPN13 SLC16A14 RILP EXTL3 INPP4B PRKG2
PITPNM1 PDE4D EEF2KMT CTNNB1 IL1RAPL1 ARID5B EPN3 SOX14 LRP8 SLC2A13 MAP4 CPNE7 ATP2C1 NSUN3 HMG20A ST3GAL5 ACSL3 CASQ2 PHACTR2 EPS15L1 DDAH1 PROX1 CCBE1 ATRN LRRTM2
ANGPTL6 DHX36 PFKFB2 UXS1 ADCY8 IMPA1 CHRNA3 COL4A4 NPL CHRNA4 PTPRF VAV3 GPC1 ADGRG6 ANKEF1 FAM53B NRIP3 RBPMS2 ZWINT ETHE1 SESN3 LOC727799 TWNK OPRL1 RGS8
RSU1 ZBTB3 KDM7A-DT CYP2J2 PLCG2 SESTD1 ZFHX3 SYNDIG1L B4GALT6 TMEM184C DEPTOR CDH6 CALML3 TGFBR2 OLFM3 CACNA1C BDH2 SNX9 MIMS2 PTPRM WNT2 LACC1 STS SHISA9 MRAP2
MTMR7 OC90 HHIP-AS1 FRMPD1 GABBR1 ANKRD34C LOC284825 CRH ADA CYFIP2 SDR16C5 CACHD1 CLDN12 TMEM177 RASL11A VEGFC CPNE4 ELAPOR2 CTNND1 AP1S3 LYPD6B WLS SEMA3E TRPC3 NUDT22
ZNF295-AS1 ADRA1D ZNF513 KCNA4 FAM135B INPP5A PPP2CA N4BP3 PPFIBP1 MAMDC2 TRMT13 SLC24A2 TEX30 GOLGA2P10 PLEKHG4B SCAMP1 TRPM4 COL10A1 BRMS1L EXTL2 PAPPA TMEM171 KLHL15 KLHL41 LMO7DN
TLK1 ARHGAP18 SEZ6L CNTN4 ATP6V0B GRIP2 GREM2 LSAMP STK35 CYTH1 FGF13 BSPRY MRPL41 HMGXB3 OR3A2 SLC35D1 SHD MANSC1 CHAC1 PITPNC1 MYOT PEX5L LRRC49 ADORA1 ROBO3
CYP27C1 SYT9 TMEM127 ENPP5 FEM1C LOC653513 DNER RRP9 LKAAEAR1 VWC2 DEFA5 DEFB1 RASGRP2 OTUB2 E2F7 GSTO2 PLS1 UAP1L1 LHFPL4 ATOH8 DHRS4 ITGA5 TRNP1 ELAVL1 TMOD3
STING1 FZD9 TENM4 SLC16A6P1 TARS1 ITGA4 PYGL HTR7P1 SHISA6 MCCC2 BLTP1 DNAH5 STUM SIK3 SSR3 C1orf53 MRPL34 HOMER2 SLC8A1 BHLHE40 SIPA1L2 NDUFS1 PPFIBP2 FIGN HS6ST2
PLXDC2 CPNE9 CEACAM22P SUSD2 CTR9 KNDC1 IPCEF1 SLC35C1 SGMS1 GALNTL6 STXBP6 ABCA6 GFM2 SHISAL2A DGKI CHRNA5 KDM7A INSYN1 ISG15 TIPARP ZNF875 EFTUD2 ADGRB1 DLEU7 GREM1
SNX10 SLC6A13 ANKRD7 KLHL7 CREG1 C8orf82 NRCAM CD247 RNF220 DYNC1H1 FZD8 OPN1MW RELL2 SLC7A8 GAPVD1 SLC25A40 FJX1 KIT FLJ21408 UBE2A GNL3 CDADC1 GATD3 ZBTB1 NLN
AFF1 SH2D4A PCK1 CACNG1 CCDC146 EIF2AK3 EPS15 AIFM3 CLTCL1 LHX9 NEU4 RNF183 RGS19 CENPN CAMK2D VENTX SLC2A6 TNFRSF19 LYPD6 RHPN2 KCNC2 AKR1C1 CPSF3 MYH7B DYNLT5
HCAR1 PPP3CC JAK1 DCAF17 ICA1 UBE2H LIG4 SLC35E1 CASP9 PRXL2A PCDHB10 USB1 VWA8 IFT80 SLC16A6 IRAG1 ANKS1B RGS7BP KTN1 NANS BAG4 ADCY3 C6orf136 NEB SYT11
ORAI3 SRPRA HOMEZ HSPH1 INSIG2 UGP2 MAP2K2 ALG11 ATR RUNX1-IT1 KLRB1 GTF2IRD1 DLGAP4 KIRREL3 CAV2 LRRC39 OPN3 ABHD12 XPR1 CEP97 AKR1C3 COLGALT2 HMGB3 TNFAIP3 DDX10P2
CPNE2 FSD1 PLCB4 GULP1 PLEKHA7 ENAH MYO9A FUCA2 CXCL1 SOCS6 C11orf24 TMEM163 RAP1GDS1 PPP2CB PARVB DHX57 HCFC1R1 CEP126 CTPS1 NADSYN1 MAPRE2 PYCR3 LPGAT1 VASH2 INSM2
CCDC122 RB1CC1 ABCA9 SLC38A1 SLC17A6 TAP1 CLASP2 SCRN3 RGMA LRP4 AFG1L TCEANC2 ASAP1-IT1 HS3ST5 SYNPR SIPA1 C3orf70 SLC6A1 LZTS2 MLLT3 SUSD4 ENOX1 MOCS1 SDS CIAO2A
KIAA1755 CREB5 GRIN2D NEK3 CDH1 C1QTNF2 IGSF3 CDS1 ACTA1 NDC1 CHRM2 SEMA4G SLC35B1 TIGD5 WNT5B GCLC SVOPL PLPP6 SIX1 PLEKHA6 UTP20 RASGRF1 COL1A1 FAM86C1P TRIQK
FMO3 FNDC5 FOXP2 ZNF260 KATNAL2 POMT2 SCAP PSTPIP1 ARPC1A SLC25A24 ARCN1 SIL1 SLC44A5 ELP2 RCC2 CHM CDCA5 KCNC3 MPDU1 PRSS23 AMZ1 RUBCNL INTS9 NAV1 WNT4
SCN1A PREP TNFAIP2 GABBR2 NOD1 SLC25A39 DYRK3 MEF2A TRPT1 SGPL1 SOX10 DNAJC16 SHQ1 STRIP2 ALKBH5 ZNF710 CDCA8 PEAK1 OXGR1 RAI14 PLEKHJ1 XPO5 CCND1 DGKH UNC5B-AS1
KLF15 RABAC1 GPR180 CARTPT PPM1E LRRN1 TENM3 PBX4 LOC150519 IDI1 RHOU USP53 CDC42SE1 HARS1 ADIPOR2 EPHX1 WNT10A PLCD3 SETD7 NFKBIA RCBTB1 HHIP RBP1 BMP5 MPV17L2
ZNF423 INPP5K YWHAZ POLR1G KIAA0087 DQX1 CNTN2 MAP7D2 GZF1 RHOBTB1 DECR1 SLC4A3 CACNA2D4 CHCHD10 IFT43 PDK3 SYPL2 ETFDH RBBP9 ATP6AP2 TSPAN12 DNAJC18 ACO2 DNAJB4 SREBF1
FAM135A OR7G1 CDC42BPA EAF1 STN1 SLC6A12 LAMA2 RASSF4 LAMB1 KCNH5 PPM1L GRIK1 MED19 SLC5A6 GPRC5B GOLGA2P7 TMTC1 UBTD1 LYPD5 GPR63 PHLPP1 SGPP2 LRRC7 NRP1 WNT6
KLHL5 SEMA6A SLC22A6 CORO2B WDR31 ACADVL LRPPRC NCDN LRIG1 GOLT1A HES4 DNAAF1 PPP4R4 EOGT GRM7 KCNIP4 PRICKLE1 BMP6 AUTS2 NDUFB9 SACS SLC8A3 RNH1 SIKE1 TMEM229A
MAPKAPK2 PLAGL1 ZDHHC5 TRIM63 GOLGA1 EPHX2 CA2 NDST1 ARHGAP44 ATP1B3 OPRM1 GNPTG TSC22D4 PANK1 CENPO CHST2 TMEM141 PRSS38 DCP1B AKR1C4 NLRC4 LIN28B OR7E91P WIPF3 TBC1D2
PRPS2 MMACHC KCNA5 FCHSD1 AP4E1 ZNF705A DIPK1B NR2E3 SLC25A35 RNF185 ADRA1B PTGDS FSCN1 NAP1L6P MIMS1 ST8SIA4 HACL2 ATP13A2 PIGA NLGN4X LINC01260 DAG1 PCDHGA1 AIFM1 MSRB3
TUT7 FAM86C2P REEP5 TPP2 NALF1 DSTYK MID1IP1 FDX1 SLC33A1 FAM209A MYH10 ANK3 ADORA2A MRPS2 PYGM MAT2A RAD54B DHRS4L1 CD81 USP40 SYTL3 CALM2 AKIP1 FKBP2 SRC
PSMB4 ARF6 PNPT1 GLRA3 OSBPL2 NSMF AP1AR SOX7 PANX3 NRSN1 TXNDC5 COL23A1 INHBB MKRN3 MARCHF2 LPAR3 PRCP OPALIN KCNK2 REPS2 SLC24A3 RSPO3 ZFHX2 RRP1B GRK5
FAM222A DUSP1 HERPUD1 CYB5R2 GPR161 CD226 EGFEM1P NDUFA6 PPP1R17 NBR1 ZNF223 NPPC NDUFAF3 ERBIN WBP1 FAM184B MTDH FRMD5 RABGEF1 LTV1 FAM3A NIPA2 MIR17HG CTNS AEN
ZNF684 LPAR1 TRAF5 CDK6 GALT RRP12 NIN ZSCAN32 TMEM235 RASD2 PEBP1 LAP3 ITM2A CD9 NSDHL VASP IPO4 PIGW ENTREP3 EFNA2 KIF6 ST8SIA1 MRPL55 PTHLH CCNT2
AHR HHATL

Low expression (680):
C17orf107 GPX3 KCTD20 PRRT4 NEBL SHF TSPAN19 CCDC149 FOXP4 ABLIM3 EIF3E ASS1 ZDHHC8BP FKBP11 MRPL42P5 GSTM3 FABP7 TCEAL9 KCNG1 SLC26A1 NPAS1 C8orf34 CSMD2 TMSB4XP8 IL36R
AP1S2 SGSM1 STAC2 ZNF789 ZMIZ1 MICU2 SNCA MED6 CRABP2 LOC100128239 GFRA2 TWF2 RIPOR2 ZNF677 NEURL3 RPL6 BRINP3 PENK ACADL BAIAP2 PRKCI H4C8 SCGB3A1 CNR1 HAPLN1
PLPBP NNAT KRT18P65 TOE1 PAFAH1B3 HBZ PEG10 CCND3 PLEKHO1 ESD EIF4B SSTR2 PALS2 PALM3 RPL13AP3 MPPED2 RPL23 HNRNPA1P33 CPLX2 RARS1 PTPRU NEUROD2 RILPL2 DAB2IP ZDHHC18
PRKG1 GMCL2 CCDC59 GALNT16 FNDC9 SNRPE ZNF334 CCDC71 GSTM1 SAMD1 MGC72080 LINC00938 PTPRE XKR6 RPS24 CRYM HGSNAT EPHA7 ENO1 PSPN MRPL33 INSM1 ADM5 DPYSL3 ITGA7
EML6 CTBP2 NEGR1 PRPH NEBL-AS1 CD24 PIP5K1B GPR176 S100P EPB41L4A-AS1 PSMD14 GLYCTK FAM228A H4C16 ING2 F12 CDK11B HLA-F-AS1 H4C4 RPS27A TM6SF1 ETNK1 MED31 LOC100287525 LYPD1
POLR2C ADAMTS10 LOC643630 LDAF1 TPBG PYDC1 EIF4BP3 MPP3 KBTBD11 NOXO1 WDR5 SSBP3 GSTM4 SERTAD4 LOC729973 IK SPARCL1 RHOV KCNE2 LOC643201 ALS2CL RPP38 SMYD3 PTGR1 CALCB
MIS18A DSTN CREB3 PPP1R1C BAHD1 KRABD4 KRT18 DHDH LXN SIRAL2 SSBP2 PARGP1 CIRSR PDE1A H4C14 CDON LOC100129321 CALN1 FUT5 ADRA2C INO80C WDSUB1 MAPK13 MARK2 TRAF3
GFOD1 ZNF267 CBR3 EXOSC9 NAA35 IDNK PALM LINC02901 SARNP NACA TDRP CCDC28A ERBB4 STX2 RAB3B CNGA3 ZDHHC4 LRRC74BNL LRRC37B GNG4 DAB1 ARHGAP6 GSE1 GPD2 KIR3DL3
BBC3 SYNGR4 KIDINS220 TAC1 RAE1 ZMAT2 TMEM74 SNAPC5 EID2 WFIKKN1 LOC79999 IRF2BPL LSP1 GNPDA1 FUT1 CNIH4 RPL7 PTCH2 XTBD1 PJA1 UNC5A LOC400684 LOC100128361 CDH4 TMEM263
LRRC2 KNCN STXBP5L MRPS6 AFAP1 MAPK15 RFC3 KRT71 ZNF780B MARCHF9 CEACAM4 ST6GALNAC4 THRA NLRX1 CLEC4G LINC02249 CCDC148 LORICRIN NOS1 KDM8 GRPR FABP5P3 DOC2A MSI2 ADGRV1
PHACTR1 PRRT2 INAFM1 SEPHS1P4 SLC7A14 EPN1 EXOSC6 KRTAP21-1 GOLGA7B RAPH1 HNRNPA0 TLK2 SOX15 ZNF428 DRAP1 CD3G DSTNP3 TPT1P4 PFN3 SOWAHA ZNF256 PTTG2 RPRML KCNQ5 CYB5D1
CNTNAP3 ZNF454 GLP2R SLC16A8 DDIT4L BHLHE22 SLPI PLCXD3 EEF1A2 RPL14 RPUSD4 SNAI1 PPM1M ARPC2 HAPLN3 PLEKHG6 TNPO1 FSCN2 DPY19L2P3 RBM12 RPL10A PPM1K CRIP3 NUPR2 TMIE
ISCU MNS1 NPTX1 RAP1GAP2 CNOT9 GSTM2P1 SEPTIN9 LAMP5 POLR2J SLC6A16 STAG3L2 UFC1 C10orf95 TFR2 IL27RA MARK3 FHL3 RESP18 FABP5 PELO NFIB MYCBPAP ZIK1 KCNT2 ZNF70
LTO1 B3GNT4 PIAS1 PKP2 RNF38 SUGT1P1 SMARCB1 NDST3 PGA3 RRP7BP BOD1 RYR2 RTL1 RFTN1 NOL7 GFOD2 IGFBP4 ABLIM1 NPR3 KCTD13 CASP6 PLAAT5 CHRFAM7A UTP23 GSTM2
GPRASP3 EEF1G ALDH3A1 DIAPH3 FBXL8 UBASH3B NXPH1 HNRNPA1P35 FBXL18 NFU1 SLC36A2 FAM228B CDH7 SNHG8 ZNF611 ZNF761 GOPC TPTE2P3 SLC4A9 ZNF502 HTR1E RFX3 CSKMT RUNDC3B GDF6
MPP7 SPINT2 TMEM200C SPRED3 RERG ZFAS1 SLIT1 SAMD14 KRTAP5-6 MTCL1 PTTG3P LMF2 IMPG1 LOC389332 POFUT3 SLAMF8 RPLP0P2 CHRNE IFI6 ZFAND1 LSM3 POLR1E CYP2F1 ACTR10 AVPR1A
ZNF711 ZNRF4 HMCES PNCK FIMP1 KDM1A TMEM97 EIF3L HCG4 SP8 LALBA TSLIG3C IFNAR2 RPL28 GLIS1 LY6D INO80B SMYD2 NEIL2 XAB2 CREBRF PRSS2 LRRC37A3 WFDC1 SPATA7
RPL22 FLJ40288 ZC3H14 WTIP ZNF639 SAP130 LIG1 ZNF302 AMDHD1 PKD1P1 CABP1 LRRC42 STX12 ARHGAP28 MPPED1 LGALS7B FGF17 PGM1 NIPSNAP3B FAHD2A NACA2 ORC6 DNMT3A AIRE MICAL1
FXYD2 CHGB PCMT1 COX20 BAIAP2-DT TMEM178A SNORD22 PKIA ZMYND10 CRLF1 GREB1 SNTG1 HNRNPA1L2 H4C6 MBLAC2 GRIA1 H2AC4 RNF149 LTB ACP2 RPL10P1 RASGEF1A ST7 PSIP1 OPTN
LRRC37BP1 SLC22A7 ITGA11 CHCHD7 AGO1 TRIM17 SIAH3 ZNF417 SLC49A3 PAX6 KLK7 TNIP1 FIGNL2 KRTDAP EGR4 MACROH2A1 GLOD4 ARHGAP4 DNLZ SEMA3A FBXO42 LINC00623 TDRKH DGKG METTL5
ARRB2 GABRG3 DACH1 PTTG1 IL17RD CDRT4 ZNF578 LOC730153 ELF2 ZNF483 EBAG9 ZNF136 TRHDE COL26A1 SNHG29 CTXN2 ANKRD50 EIF1P3 SYT12 NLE1 ZNF395 ZNF607 FUNDC2 EBP FGF10
DMAC1 SPDYE5 LOC100129831 MMP16 ZNF37A AIFM2 PPM1F DUSP5P1 ZNF350 EIF4E3 SLC7A4 ZG16B SHROOM2 MAD2L1BP LOC100287869 RPS6KA6 HELLS RPL39L CPSF4 SLC2A4RG FLJ44635 PRINS SPDL1 PTF1A HAUS7
CHMP5 ZNF574 THSD7B DDX54 LSM5 RNASEH1 TSPYL3 SLC46A2 DRG1 IMMP2L MAD1L1 IPO7 RPL8 CDC16 TECPR1 TMEM200A TMEM179 CCNO RETN NUDT11 SOFU1 KNSTRN SYCN ACTC1 HNRNPA2B1
TPM3P9 VIL1 KRT10 CALML6 AKAP14 ACTL9 LOC202181 SLC17A7 LTBP2 PCYOX1L NPB SRSF10 PDIA5 FCRLB UBE3D GOLGA8EP DKK1 HNRNPA1P12 STAP2 MTR SLC25A53 MYH14 PRR19 KCNH4 NUMB
SERF1A ELOF1 RAD51C MAGOHB SNORD81 CYTH3 ALG13 EIF2B3 ABL2 RPL4 PEX6 LCE2C OR2Z1 ZNF391 ZNF324 ESRP2 DPH5 EIF1B ARMCX5 CRACR2B SPRYD3 ARFRP1 OBI1 KRTAP17-1 ZNF559
RPS4Y1 PCNP DRD3 ZNF687 FBXO25 GIT2 SMN2 EPB41L4B ZNF658 IL11 MAN1B1 ZNF341 CD28 MPHOSPH6 HNRNPA1 NUMBL CACYBP ABCA11P SPTBN5 ZNF587 FAM13B SOBP RAB23 OR10Q1 WDR27
RSPH9 TRH ZNF34 HUNK PRSS57 LOC401010 PDGFD BARX1 GPR119 PPP1R7 RAB12 ZNF32 SPDYE1 NPM2 FBL GCOM1 C11orf96 SMIM8 TOMM6 FAM153A ARL4D PSMC1P9 RPL35A RABL3 KLF10
COL6A1 DTX4 SMG1P2 SCN5A TRIM72

Gene list: lateral group of nuclei, left, dorsal division
